Gene list: TG(20:3(5Z,8Z,11Z)/22:4(7Z,10Z,13Z,16Z)/20:3n6)
Species: Homo sapiens
Database: Harmonizome dataset HMDB Metabolites of Enzymes
Link: http://www.hmdb.ca/metabolites/HMDB51253
Set type: metabolite
Association: protein-metabolite associations by manual literature curation
Measurement: association by literature curation

Genes (34):
- APOA1 (apolipoprotein A1)
- APOA4 (apolipoprotein A4)
- APOA5 (apolipoprotein A5)
- APOB (apolipoprotein B)
- APOC3 (apolipoprotein C3)
- APOE (apolipoprotein E)
- CD36 (CD36 molecule (CD36 blood group))
- CEL (carboxyl ester lipase)
- CES1 (carboxylesterase 1)
- CETP (cholesteryl ester transfer protein)
- CPT1A (carnitine palmitoyltransferase 1A)
- CPT1B (carnitine palmitoyltransferase 1B)
- CPT2 (carnitine palmitoyltransferase 2)
- DGAT1 (diacylglycerol O-acyltransferase 1)
- DGAT2 (diacylglycerol O-acyltransferase 2)
- LIPA (lipase A, lysosomal acid type)
- LIPC (lipase C, hepatic type)
- LIPE (lipase E, hormone sensitive type)
- LIPF (lipase F, gastric type)
- LIPG (lipase G, endothelial type)
- LPL (lipoprotein lipase)
- MGLL (monoglyceride lipase)
- MOGAT1 (monoacylglycerol O-acyltransferase 1)
- MOGAT2 (monoacylglycerol O-acyltransferase 2)
- MOGAT3 (monoacylglycerol O-acyltransferase 3)
- MTTP (microsomal triglyceride transfer protein)
- P4HB (prolyl 4-hydroxylase subunit beta)
- PLB1 (phospholipase B1)
- PNLIP (pancreatic lipase)
- PNLIPRP1 (pancreatic lipase related protein 1)
- PNLIPRP2 (pancreatic lipase related protein 2 (gene/pseudogene))
- PNPLA3 (patatin like domain 3, 1-acylglycerol-3-phosphate O-acyltransferase)
- PNPLA4 (patatin like domain 4, phospholipase and triacylglycerol lipase)
- SLC27A1 (solute carrier family 27 member 1)
